Organism: Canis lupus familiaris
Source: Gene Ontology annotations
Aspect: biological process
Evidence codes: IBA biological aspect of ancestor; IEA electronic annotation

Genes annotated directly (2):
- TMEM109 (transmembrane protein 109): involved in, IEA; IBA
- ATM (ATM serine/threonine kinase): involved in, IBA; IEA

Genes annotated directly: involved in, IEA (8):
ATR, MAP3K20, EGR1, XRCC5, WRN, XRCC6, HRAS, YAP1

GO term: cellular response to gamma radiation
Any process that results in a change in state or activity of a cell (in terms of movement, secretion, enzyme production, gene expression, etc.) as a result of a gamma radiation stimulus. Gamma radiation is a form of electromagnetic radiation (EMR) or light emission of a specific frequency produced from sub-atomic particle interaction, such as electron-positron annihilation and radioactive decay. Gamma rays are generally characterized as EMR having the highest frequency and energy, and also the shortest wavelength, within the electromagnetic radiation spectrum.
Identifier: GO:0071480
Parent terms: is a response to gamma radiation; is a cellular response to ionizing radiation
